Organism: Homo sapiens
Source: Enrichr library ARCHS4 TFs Coexp
Set type: genes whose expression correlates most with the named gene across public RNA-seq samples
Resource: http://amp.pharm.mssm.edu/archs4

Genes (299):
CFH, DNM1P47, PNLIPRP1, SZT2, PCK1, TRIM49D1, IKBKGP1, CYP21A2, PTPRQ, PTPN3, REXO1L6P, NBPF12, PATJ, TMEM52B, NUTM2D, CTAGE6, ROCK1P1, OGDHL, NBPF19, PLXNB1, NOPCHAP1, ALDH8A1, RP11-749H20.3, ADAM32, RGPD8,
REXO1L1P, SLC17A1, NPHS2, SLC3A1, PAX2, ORM2, EPHX2, SLC17A3, NUTM2A, HOXD4, COBLL1, CUBN, C4A, ACADSB, SLC22A25, CTAGE8, ACSM2A, ARHGEF12, CEL, DSPP, HOXD3, C3, ELOA3BP, GOLGA8EP, MTARC2,
COL4A4, RNF152, FRAS1, TCF21, AGAP9, FOXD4L5, FAM90A4P, ACOT11, USP17L7, COL4A3, TMEM72, AOPEP, PDZK1, TMSB4XP6, ATP6V0A4, NPIPB5, SLC22A8, AFM, TINAG, ITGA9, SPATA6L, CYP4A11, GATM, CFAP69, ORM1,
PPARGC1A, ZNF670-ZNF695, GADL1, GPR148, DOCK1, CYS1, CYP3A7-CYP3A51P, TFCP2L1, PLG, RP11-574M7.1, NBPF26, UGT2B27P, PDIA2, NBPF10, IL17REL, UGT2B7, DCDC2, ERVW-1, RP11-400G3.5, GCKR, CTAGE4, TRAPPC3L, KIF12, MYORG, ACSM2B,
ENPEP, NUTM2B, TIGD1, CLDN19, ADAMTS9, REXO1L8P, USP17L22, C4B, VPS13D, AOX1, SLC12A3, GLYAT, GP2, CCDC198, HNF1B, REG1CP, TSPY10, MUC20P1, FAM90A24, TP53TG3, SLC34A1, SPTBN1, ELOA3DP, AGMAT, PLA2R1,
HOXD8, TRIL, USP17L20, F11, SRD5A1, CNTNAP3P2, SLC22A2, CT47A12, MTRFR, FBXO15, NR5A2, SLC5A12, SPDYE15, FAT4, RP11-1275J23.3, KL, BKGD, DUX4L26, AQP12B, ZC3H11D, KNG1, RBPJL, SYNE2, CLMN, COL18A1,
SLC13A3, ADCY10, AC255093.1, DMGDH, EPPIN, WDFY3, PAX8, FARP1, SLC17A4, RGPD3, CCDC169, ARHGEF28, CLCN5, SLC22A12, AMY2A, SYCN, ADAMTS15, SLC22A6, USP17L2, SPATA31A3, TBC1D8, ARHGEF34P, PTPRM, CDH16, AQP2,
FAT1, ABCA6, SPATA31A6, AGTR2, AIF1L, SLCO1B1, RP11-331F4.4, UGT1A9, PHLDB2, ABCB4, CYP46A1, SLC5A3, ACMSD, CELA3A, RBP5, SLC4A9, B4GALNT2, CYB5R4, FAM90A23, NBPF20, CYP3A5, PIK3C2G, C8B, SLC13A1, KCNJ1,
GLYATL1, CFTR, OR4F3, RP11-504G3.4, MST1, DMRT2, HERC2, KAAG1, MST1L, NOTCH2, AGXT2, DMXL1, FREM1, LPA, PTPN13, CTRC, NUTM2HP, BHMT, AMY2B, WDR72, NFAT5, USP17L11, EVC, RP11-231C14.4, KIF26B,
DUX4, BHMT2, GSTA7P, EGF, FLRT2, CLN5, CLCNKB, MYO9A, KIF13B, UPP2, CNTNAP3B, ANXA4, OR8B5P, AC009336.19, SLC28A1, CELA3B, PTGER3, ZNF471, NXNL2, GOLGA8DP, FAM90A12, C6, SLC4A4, KCNJ15, ADH4,
RP11-1319K7.1, NBPF2P, LRP2, FMO1, INTU, PNLIPRP2, CELA2B, SYNE1, TMEM174, FRK, CALHM5, AC011330.5, AGAP5, USP17L6P, EHHADH, CGNL1, TPH2, DPYS, FRMD8P1, NBPF9, PTF1A, AC005176.2, NPHS1, CYP2C9, SPATA31A5,
ADAMTS16, SLC6A13, UGT3A1, NRSN1, HP, CCDC125, ABCB11, DUX4L7, HAO2, CCDC122, WTIP, RP11-195E2.2, PAH, KCNJ16, ALDH6A1, UMOD, AL023806.1, TLN2, MECOM, FAM241A, CLEC18C, ELOA3P, FZD4, HRNR

Gene set: PKHD1 human tf ARCHS4 coexpression
